Relations of Homo sapiens VIRMA in curated interaction databases, through Pathway Commons (part 3 of 4)

VIRMA interacts with NFKB1 (BioGRID) [PMID 29507755]; NFXL1 (BioGRID) [PMID 29507755]; NHLRC2 (BioGRID) [PMID 29507755]; NHS (BioGRID) [PMID 29507755]; NHSL1 (BioGRID) [PMID 29507755]; NIBAN1 (BioGRID) [PMID 29507755]; NIN (BioGRID) [PMID 29507755]; NIPBL (BioGRID) [PMID 29507755]; NIPSNAP1 (BioGRID) [PMID 29507755]; NKD1 (BioGRID) [PMID 29507755]; NLRC5 (BioGRID) [PMID 29507755]; NME1 (BioGRID) [PMID 29507755]; NMT1 (BioGRID) [PMID 29507755]; NMT2 (BioGRID) [PMID 29507755]; NNT (BioGRID) [PMID 29507755]; NOLC1 (BioGRID) [PMID 29507755]; NOM1 (BioGRID) [PMID 29507755]; NOMO1 (BioGRID) [PMID 29507755]; NOMO2 (BioGRID) [PMID 29507755]; NONO (BioGRID) [PMID 29507755]; NOP14 (BioGRID) [PMID 29507755]; NOP14-AS1 (BioGRID) [PMID 29507755]; NOS1AP (BioGRID) [PMID 29507755]; NOTCH1 (BioGRID) [PMID 29507755]; NOTCH2 (BioGRID) [PMID 29507755].
VIRMA interacts with NOTCH3 (BioGRID) [PMID 29507755]; NPC1 (BioGRID) [PMID 29507755]; NPM1 (BioGRID) [PMID 29507755]; NR1D2 (BioGRID) [PMID 29507755]; NR3C1 (BioGRID) [PMID 29507755, 31182584]; NR3C2 (BioGRID) [PMID 29507755]; NR4A3 (BioGRID) [PMID 29507755]; NRBP1 (BioGRID) [PMID 29507755]; NRCAM (BioGRID) [PMID 29507755]; NRDE2 (BioGRID) [PMID 29507755]; NRG2 (BioGRID) [PMID 29507755]; NRIP1 (BioGRID) [PMID 29507755]; NRP1 (BioGRID) [PMID 29507755]; NSD1 (BioGRID) [PMID 29507755]; NSD2 (BioGRID) [PMID 29507755]; NSD3 (BioGRID) [PMID 29507755]; NSF (BioGRID) [PMID 29507755]; NTN1 (BioGRID) [PMID 29507755]; NTN3 (BioGRID) [PMID 29507755]; NTRK1 (BioGRID) [PMID 25921289, 29507755]; NTSR1 (BioGRID) [PMID 29507755]; NUAK1 (BioGRID) [PMID 29507755]; NUAK2 (BioGRID) [PMID 29507755]; NUDC (BioGRID) [PMID 29507755]; NUDCD2 (BioGRID) [PMID 32665550].
VIRMA interacts with NUDCD3 (BioGRID) [PMID 29507755]; NUDT21 (IntAct/BioGRID) [PMID 29507755]; NUMA1 (BioGRID) [PMID 29507755]; NUP107 (BioGRID) [PMID 29507755]; NUP133 (BioGRID) [PMID 29507755]; NUP153 (BioGRID) [PMID 29507755]; NUP155 (BioGRID) [PMID 29507755]; NUP160 (BioGRID) [PMID 29507755]; NUP188 (BioGRID) [PMID 29507755]; NUP205 (BioGRID) [PMID 29507755]; NUP210 (BioGRID) [PMID 29507755]; NUP214 (BioGRID) [PMID 29507755]; NUP43 (BioGRID) [PMID 37689310]; NUP50 (BioGRID) [PMID 29507755]; NUP62 (BioGRID) [PMID 29507755]; NUP85 (BioGRID) [PMID 29507755]; NUP93 (BioGRID) [PMID 29507755, 35831314]; NUP98 (BioGRID) [PMID 29507755]; NUTM1 (BioGRID) [PMID 29507755]; NUTM2G (BioGRID) [PMID 29507755]; NXPE3 (BioGRID) [PMID 29507755]; NYAP2 (BioGRID) [PMID 29507755]; OAS3 (BioGRID) [PMID 29507755]; OAT (BioGRID) [PMID 29507755]; OBSCN (BioGRID) [PMID 29507755].
VIRMA interacts with OCRL (BioGRID) [PMID 29507755]; ODF2 (IntAct) [PMID 35709258]; ODR4 (BioGRID) [PMID 29507755]; OFD1 (BioGRID) [PMID 29395067]; OGDH (BioGRID) [PMID 29507755]; OLFML2A (BioGRID) [PMID 29507755]; OLFML2B (BioGRID) [PMID 29507755]; ONECUT2 (BioGRID) [PMID 29507755]; OPA1 (BioGRID) [PMID 29507755]; OPHN1 (BioGRID) [PMID 29507755]; ORAI2 (BioGRID) [PMID 29507755]; ORC1 (BioGRID) [PMID 29507755]; OSBP (BioGRID) [PMID 29507755]; OSBPL10 (BioGRID) [PMID 29507755]; OSBPL8 (BioGRID) [PMID 29507755]; OTUD7A (BioGRID) [PMID 29507755]; OTUD7B (BioGRID) [PMID 29507755]; P4HB (BioGRID) [PMID 29507755]; PABPC1 (BioGRID) [PMID 29507755]; PAICS (BioGRID) [PMID 29507755]; PALB2 (BioGRID) [PMID 29507755]; PALLD (BioGRID) [PMID 29507755]; PALM2AKAP2 (BioGRID) [PMID 29507755]; PAM16 (BioGRID) [PMID 29507755]; PANK3 (BioGRID) [PMID 29507755].
VIRMA interacts with PANX1 (BioGRID) [PMID 29507755]; PAPPA (BioGRID) [PMID 29507755]; PARD3 (BioGRID) [PMID 29507755]; PARD3B (BioGRID) [PMID 29507755]; PARP1 (BioGRID) [PMID 29507755, 34079125, 35013556]; PARP14 (BioGRID) [PMID 29507755]; PARP4 (BioGRID) [PMID 29507755]; PASD1 (BioGRID) [PMID 29507755]; PATJ (BioGRID) [PMID 29507755]; PAWR (BioGRID) [PMID 29507755]; PAX5 (BioGRID) [PMID 29507755]; PAXIP1 (BioGRID) [PMID 29507755]; PBK (BioGRID) [PMID 35271311]; PBRM1 (BioGRID) [PMID 29507755]; PCBP1 (BioGRID) [PMID 29507755]; PCBP2 (BioGRID) [PMID 29507755]; PCDH1 (BioGRID) [PMID 29507755]; PCDH7 (BioGRID) [PMID 29507755]; PCDHB12 (BioGRID) [PMID 29507755]; PCDHB13 (BioGRID) [PMID 29507755]; PCDHB14 (BioGRID) [PMID 29507755]; PCDHGA10 (BioGRID) [PMID 29507755]; PCDHGB2 (BioGRID) [PMID 29507755]; PCDHGB7 (BioGRID) [PMID 29507755]; PCLO (BioGRID) [PMID 29507755].
VIRMA interacts with PCM1 (BioGRID) [PMID 29507755]; PCMT1 (BioGRID) [PMID 29507755]; PCNA (IntAct/BioGRID) [PMID 26030842, 29507755]; PCNT (BioGRID) [PMID 29507755]; PCNX1 (BioGRID) [PMID 29507755]; PCNX2 (BioGRID) [PMID 29507755]; PCNX3 (BioGRID) [PMID 29507755]; PCNX4 (BioGRID) [PMID 29507755]; PCSK5 (BioGRID) [PMID 29507755]; PCSK6 (BioGRID) [PMID 29507755]; PCYT1A (BioGRID) [PMID 29507755]; PDAP1 (BioGRID) [PMID 29507755]; PDCD11 (BioGRID) [PMID 29507755]; PDCD6 (BioGRID) [PMID 29507755]; PDCL3 (BioGRID) [PMID 29507755]; PDE3A (BioGRID) [PMID 29507755]; PDE3B (BioGRID) [PMID 29507755]; PDE4D (BioGRID) [PMID 29507755]; PDE9A (BioGRID) [PMID 29507755]; PDGFRB (BioGRID) [PMID 29507755]; PDIA3 (BioGRID) [PMID 29507755]; PDIA6 (BioGRID) [PMID 29507755]; PDK3 (BioGRID) [PMID 29507755]; PDPK1 (BioGRID) [PMID 29507755]; PDS5A (BioGRID) [PMID 29507755].
VIRMA interacts with PDS5B (BioGRID) [PMID 29507755]; PDXDC1 (BioGRID) [PMID 29507755]; PDZD2 (BioGRID) [PMID 29507755]; PDZD8 (BioGRID) [PMID 29507755]; PEAK1 (BioGRID) [PMID 29507755]; PEG10 (BioGRID) [PMID 29507755]; PER2 (BioGRID) [PMID 29507755]; PFAS (BioGRID) [PMID 29507755]; PFDN5 (BioGRID) [PMID 29507755]; PFDN6 (BioGRID) [PMID 29507755]; PFKFB2 (BioGRID) [PMID 29507755]; PFKFB3 (BioGRID) [PMID 29507755]; PFKL (BioGRID) [PMID 29507755]; PFKM (BioGRID) [PMID 29507755]; PFKP (BioGRID) [PMID 29507755]; PFN1 (BioGRID) [PMID 29507755]; PGAM1 (BioGRID) [PMID 29507755]; PGAP1 (BioGRID) [PMID 29507755]; PGBD5 (BioGRID) [PMID 29507755]; PGK1 (BioGRID) [PMID 29507755]; PGM2 (BioGRID) [PMID 29507755]; PGRMC1 (BioGRID) [PMID 29507755, 35271311]; PGRMC2 (BioGRID) [PMID 29507755]; PHACTR2 (BioGRID) [PMID 29507755]; PHACTR4 (BioGRID) [PMID 29507755].
VIRMA interacts with PHB1 (BioGRID) [PMID 29507755]; PHB2 (BioGRID) [PMID 29507755]; PHC3 (BioGRID) [PMID 29507755]; PHF14 (BioGRID) [PMID 29507755]; PHF2 (BioGRID) [PMID 29507755]; PHF20 (BioGRID) [PMID 29507755]; PHF3 (BioGRID) [PMID 29507755]; PHGDH (BioGRID) [PMID 29507755]; PHIP (BioGRID) [PMID 29507755]; PHKA1 (BioGRID) [PMID 29507755]; PHKB (BioGRID) [PMID 29507755]; PHLDB2 (BioGRID) [PMID 29507755]; PHLPP1 (BioGRID) [PMID 29507755]; PHLPP2 (BioGRID) [PMID 29507755]; PHRF1 (BioGRID) [PMID 29507755]; PHTF2 (BioGRID) [PMID 29507755]; PI4KA (BioGRID) [PMID 29507755]; PIBF1 (BioGRID) [PMID 29507755]; PIEZO1 (BioGRID) [PMID 29507755]; PIGS (BioGRID) [PMID 29507755]; PIGT (BioGRID) [PMID 29507755]; PIK3C2A (BioGRID) [PMID 29507755]; PIK3C2B (BioGRID) [PMID 29507755]; PIK3C2G (BioGRID) [PMID 29507755]; PIK3CA (BioGRID) [PMID 29507755].
VIRMA interacts with PIK3R1 (BioGRID) [PMID 29507755]; PIK3R4 (BioGRID) [PMID 29507755]; PIKFYVE (BioGRID) [PMID 29507755]; PIN1 (BioGRID) [PMID 16055720]; PIN4 (BioGRID) [PMID 29507755]; PIP5K1B (BioGRID) [PMID 29507755]; PIPSL (BioGRID) [PMID 29507755]; PITRM1 (BioGRID) [PMID 29507755]; PKD1 (BioGRID) [PMID 29507755]; PKD1P1 (BioGRID) [PMID 29507755]; PKHD1 (BioGRID) [PMID 29507755]; PKM (BioGRID) [PMID 29507755]; PKN2 (BioGRID) [PMID 29507755]; PKP2 (BioGRID) [PMID 29507755]; PKP4 (BioGRID) [PMID 29507755]; PLBD2 (BioGRID) [PMID 29507755]; PLCB1 (BioGRID) [PMID 29507755]; PLCB3 (BioGRID) [PMID 29507755]; PLCE1 (BioGRID) [PMID 29507755]; PLCG2 (BioGRID) [PMID 29507755]; PLCL2 (BioGRID) [PMID 29507755]; PLD1 (BioGRID) [PMID 29507755]; PLEC (BioGRID) [PMID 29507755]; PLEKHA4 (BioGRID) [PMID 31091453]; PLEKHA5 (BioGRID) [PMID 29507755].
VIRMA interacts with PLEKHA7 (BioGRID) [PMID 29507755]; PLEKHG2 (BioGRID) [PMID 29507755]; PLEKHG3 (BioGRID) [PMID 29507755]; PLEKHM1 (BioGRID) [PMID 29507755]; PLEKHM1P1 (BioGRID) [PMID 29507755]; PLEKHM3 (BioGRID) [PMID 29507755]; PLIN3 (BioGRID) [PMID 29507755]; PLK2 (BioGRID) [PMID 29507755]; PLK4 (BioGRID) [PMID 29507755]; PLXDC2 (BioGRID) [PMID 29507755]; PLXNA1 (BioGRID) [PMID 29507755]; PLXNA2 (BioGRID) [PMID 29507755]; PLXNB2 (BioGRID) [PMID 29507755]; PLXND1 (BioGRID) [PMID 29507755]; PMS2P9 (BioGRID) [PMID 29507755]; PNPT1 (BioGRID) [PMID 29507755]; PODXL (BioGRID) [PMID 29507755]; PODXL2 (BioGRID) [PMID 29507755]; POLA1 (BioGRID) [PMID 29507755]; POLA2 (BioGRID) [PMID 29507755]; POLE (BioGRID) [PMID 29507755]; POLQ (BioGRID) [PMID 29507755]; POLR1A (BioGRID) [PMID 29507755]; POLR2A (BioGRID) [PMID 29507755]; POLR2B (BioGRID) [PMID 29507755].
VIRMA interacts with POLR3A (BioGRID) [PMID 29507755]; POMK (BioGRID) [PMID 29507755]; PON2 (BioGRID) [PMID 29507755]; POP1 (BioGRID) [PMID 29507755]; POR (BioGRID) [PMID 29507755]; POTEE (BioGRID) [PMID 29507755]; POTEF (BioGRID) [PMID 29507755]; POU2F1 (BioGRID) [PMID 29507755]; PPA1 (BioGRID) [PMID 29507755]; PPARA (BioGRID) [PMID 29507755]; PPARGC1A (BioGRID) [PMID 29507755]; PPARGC1B (BioGRID) [PMID 29507755]; PPFIA1 (BioGRID) [PMID 29507755]; PPFIBP1 (BioGRID) [PMID 29507755]; PPIA (BioGRID) [PMID 29507755]; PPIB (BioGRID) [PMID 29507755]; PPIP5K2 (BioGRID) [PMID 29507755]; PPL (BioGRID) [PMID 29507755]; PPM1B (BioGRID) [PMID 29507755]; PPM1G (BioGRID) [PMID 29507755]; PPM1H (BioGRID) [PMID 29507755]; PPOX (BioGRID) [PMID 29507755]; PPP1CA (BioGRID) [PMID 29507755]; PPP1CC (BioGRID) [PMID 30344098]; PPP1R10 (BioGRID) [PMID 29507755].
VIRMA interacts with PPP1R12A (BioGRID) [PMID 29507755]; PPP1R12B (BioGRID) [PMID 29507755]; PPP1R13B (BioGRID) [PMID 29507755]; PPP1R2B (BioGRID) [PMID 29507755]; PPP1R9A (BioGRID) [PMID 29507755]; PPP2R1A (BioGRID) [PMID 29507755]; PPP2R2A (BioGRID) [PMID 29507755]; PPP2R2C (BioGRID) [PMID 29507755]; PPP2R5A (BioGRID) [PMID 29507755]; PPP3CA (BioGRID) [PMID 29507755]; PPP6R3 (BioGRID) [PMID 29507755]; PPRC1 (BioGRID) [PMID 29507755]; PRAG1 (BioGRID) [PMID 29507755]; PRC1 (BioGRID) [PMID 29507755, 31586073]; PRDM1 (BioGRID) [PMID 29507755]; PRDM10 (BioGRID) [PMID 29507755]; PRDM11 (BioGRID) [PMID 29507755]; PRDX1 (BioGRID) [PMID 29507755]; PRDX2 (BioGRID) [PMID 29507755]; PRDX4 (BioGRID) [PMID 29507755]; PRDX6 (BioGRID) [PMID 29507755]; PREX1 (BioGRID) [PMID 29507755]; PRICKLE1 (BioGRID) [PMID 29507755]; PRKAR2A (BioGRID) [PMID 29507755]; PRKCA (BioGRID) [PMID 29507755].
VIRMA interacts with PRKCE (BioGRID) [PMID 29507755]; PRKCSH (BioGRID) [PMID 29507755]; PRKD3 (BioGRID) [PMID 29507755]; PRKDC (BioGRID) [PMID 29507755]; PRLR (BioGRID) [PMID 29507755]; PRMT1 (BioGRID) [PMID 29507755]; PRMT5 (BioGRID) [PMID 29507755]; PRP4K (BioGRID) [PMID 29507755]; PRPF19 (BioGRID) [PMID 29507755]; PRPF3 (BioGRID) [PMID 29507755]; PRPF31 (BioGRID) [PMID 29507755]; PRPF40A (BioGRID) [PMID 29507755]; PRPF6 (IntAct/BioGRID) [PMID 29507755, 35709258]; PRPF8 (BioGRID) [PMID 29507755]; PRR12 (BioGRID) [PMID 29507755]; PRR14L (BioGRID) [PMID 29507755]; PRRC2A (BioGRID) [PMID 29507755]; PRRC2B (BioGRID) [PMID 29507755]; PRRC2C (BioGRID) [PMID 29507755]; PRRT3 (BioGRID) [PMID 29507755]; PRTG (BioGRID) [PMID 29507755]; PRUNE2 (BioGRID) [PMID 29507755]; PSAT1 (BioGRID) [PMID 29507755]; PSD3 (BioGRID) [PMID 29507755]; PSENEN (BioGRID) [PMID 33961781].
VIRMA interacts with PSMA1 (BioGRID) [PMID 29507755]; PSMA2 (BioGRID) [PMID 29507755]; PSMA3 (BioGRID) [PMID 29507755]; PSMA4 (BioGRID) [PMID 29507755]; PSMA5 (BioGRID) [PMID 29507755]; PSMA6 (BioGRID) [PMID 29507755]; PSMA7 (BioGRID) [PMID 29507755]; PSMB1 (BioGRID) [PMID 29507755]; PSMB2 (BioGRID) [PMID 29507755]; PSMB3 (BioGRID) [PMID 29507755]; PSMB4 (BioGRID) [PMID 29507755]; PSMB5 (BioGRID) [PMID 29507755]; PSMB6 (BioGRID) [PMID 29507755]; PSMB7 (BioGRID) [PMID 29507755]; PSMC1 (BioGRID) [PMID 29395067, 29507755]; PSMC2 (BioGRID) [PMID 29507755]; PSMC3 (BioGRID) [PMID 29507755]; PSMC4 (BioGRID) [PMID 29507755]; PSMC5 (BioGRID) [PMID 29507755]; PSMC6 (BioGRID) [PMID 29507755]; PSMD1 (BioGRID) [PMID 29507755]; PSMD10 (BioGRID) [PMID 29507755]; PSMD11 (BioGRID) [PMID 29507755]; PSMD12 (BioGRID) [PMID 29507755]; PSMD13 (BioGRID) [PMID 29507755].
VIRMA interacts with PSMD14 (BioGRID) [PMID 29507755]; PSMD2 (BioGRID) [PMID 29507755]; PSMD3 (BioGRID) [PMID 29507755]; PSMD4 (BioGRID) [PMID 29507755]; PSMD5 (BioGRID) [PMID 29507755]; PSMD6 (BioGRID) [PMID 29507755]; PSMD7 (BioGRID) [PMID 29507755]; PSMD8 (BioGRID) [PMID 29507755]; PSME1 (BioGRID) [PMID 29507755]; PSME2 (BioGRID) [PMID 29507755]; PSME3 (BioGRID) [PMID 29507755]; PSME4 (BioGRID) [PMID 29507755]; PSPC1 (BioGRID) [PMID 29507755]; PTBP1 (BioGRID) [PMID 29507755]; PTCD3 (BioGRID) [PMID 29507755]; PTCH1 (BioGRID) [PMID 29507755]; PTCH2 (BioGRID) [PMID 29507755]; PTGER4 (BioGRID) [PMID 29507755]; PTGES2 (BioGRID) [PMID 29507755]; PTGES3 (BioGRID) [PMID 29507755]; PTGFRN (BioGRID) [PMID 29507755]; PTGS1 (BioGRID) [PMID 29507755]; PTK2B (BioGRID) [PMID 29507755]; PTPMT1 (BioGRID) [PMID 29507755]; PTPN11 (BioGRID) [PMID 29507755].
VIRMA interacts with PTPN13 (BioGRID) [PMID 29507755]; PTPN14 (BioGRID) [PMID 29507755]; PTPN3 (BioGRID) [PMID 29507755]; PTPRA (BioGRID) [PMID 29507755]; PTPRF (BioGRID) [PMID 29507755]; PTPRG (BioGRID) [PMID 29507755]; PTPRJ (BioGRID) [PMID 29507755]; PTPRK (BioGRID) [PMID 29507755]; PTPRM (BioGRID) [PMID 29507755]; PTPRS (BioGRID) [PMID 29507755]; PTPRU (BioGRID) [PMID 29507755]; PTRH2 (BioGRID) [PMID 29507755]; PTS (BioGRID) [PMID 29507755]; PUM1 (BioGRID) [PMID 29507755]; PWAR5 (BioGRID) [PMID 29507755]; PWARSN (BioGRID) [PMID 29507755]; PXDN (BioGRID) [PMID 29507755]; PYCR1 (BioGRID) [PMID 29507755]; PYGB (BioGRID) [PMID 29507755]; PYGL (BioGRID) [PMID 29507755]; QARS1 (BioGRID) [PMID 29507755]; QSER1 (BioGRID) [PMID 29507755]; QSOX2 (BioGRID) [PMID 29507755]; RAB10 (BioGRID) [PMID 29507755]; RAB11A (BioGRID) [PMID 29507755].
VIRMA interacts with RAB11FIP1 (BioGRID) [PMID 29507755]; RAB11FIP4 (BioGRID) [PMID 29507755]; RAB11FIP5 (BioGRID) [PMID 29507755]; RAB14 (BioGRID) [PMID 29507755]; RAB1A (BioGRID) [PMID 29507755]; RAB21 (BioGRID) [PMID 29507755]; RAB2A (BioGRID) [PMID 29507755]; RAB34 (BioGRID) [PMID 29507755]; RAB43 (BioGRID) [PMID 29507755]; RAB5A (BioGRID) [PMID 29507755]; RAB7A (BioGRID) [PMID 29507755]; RAB9A (BioGRID) [PMID 29507755]; RABAC1 (BioGRID) [PMID 29507755]; RABEP1 (BioGRID) [PMID 29507755]; RABGAP1 (BioGRID) [PMID 29395067, 29507755]; RABGAP1L (BioGRID) [PMID 29507755]; RAD50 (BioGRID) [PMID 29507755]; RAD54L2 (BioGRID) [PMID 29507755]; RAF1 (BioGRID) [PMID 36244648]; RAI1 (BioGRID) [PMID 29507755]; RALGAPA1 (BioGRID) [PMID 29507755]; RALGAPA2 (BioGRID) [PMID 29507755]; RALGAPB (BioGRID) [PMID 29507755]; RAN (BioGRID) [PMID 29507755]; RANBP2 (BioGRID) [PMID 29507755].
VIRMA interacts with RANGAP1 (BioGRID) [PMID 29507755]; RAP1A (BioGRID) [PMID 29507755]; RAPGEF1 (BioGRID) [PMID 29507755]; RAPGEF2 (BioGRID) [PMID 29507755]; RAPGEF5 (BioGRID) [PMID 29507755]; RAPGEF6 (BioGRID) [PMID 29507755]; RAPH1 (BioGRID) [PMID 29507755]; RARA (BioGRID) [PMID 29507755]; RARS1 (BioGRID) [PMID 29507755]; RASAL2 (BioGRID) [PMID 29507755]; RASGEF1B (BioGRID) [PMID 29507755]; RASSF2 (BioGRID) [PMID 29507755]; RBBP4 (BioGRID) [PMID 29507755]; RBBP5 (BioGRID) [PMID 29507755]; RBBP6 (BioGRID) [PMID 29507755]; RBBP7 (BioGRID) [PMID 29507755]; RBL1 (BioGRID) [PMID 29507755]; RBM10 (BioGRID) [PMID 29507755]; RBM15 (BioGRID) [PMID 29507755]; RBM15B (BioGRID) [PMID 29507755, 35271311]; RBM19 (BioGRID) [PMID 29507755]; RBM20 (BioGRID) [PMID 29507755]; RBM26 (BioGRID) [PMID 29507755]; RBM27 (BioGRID) [PMID 29507755]; RBM3 (BioGRID) [PMID 29507755].
VIRMA interacts with RBM47 (BioGRID) [PMID 29507755]; RC3H2 (BioGRID) [PMID 29507755]; RCN1 (BioGRID) [PMID 29507755]; RCN2 (BioGRID) [PMID 29507755]; RCOR1 (BioGRID) [PMID 29507755]; RDX (BioGRID) [PMID 29507755]; REL (BioGRID) [PMID 29507755]; REPS2 (BioGRID) [PMID 29507755]; RERE (BioGRID) [PMID 29507755]; REST (BioGRID) [PMID 29507755]; RET (BioGRID) [PMID 29507755]; REV3L (BioGRID) [PMID 29507755]; RFC1 (BioGRID) [PMID 29507755]; RFX3 (BioGRID) [PMID 29507755]; RFX7 (BioGRID) [PMID 29507755]; RGL1 (BioGRID) [PMID 29507755]; RGS12 (BioGRID) [PMID 29507755]; RHOA (BioGRID) [PMID 29507755]; RHOBTB2 (BioGRID) [PMID 29507755]; RHOT2 (BioGRID) [PMID 29507755]; RIBC2 (BioGRID) [PMID 29507755]; RIC1 (BioGRID) [PMID 29507755]; RICTOR (BioGRID) [PMID 29507755]; RIF1 (BioGRID) [PMID 29507755]; RIGI (BioGRID) [PMID 29507755].
VIRMA interacts with RIMS4 (BioGRID) [PMID 29507755]; RIN2 (BioGRID) [PMID 29507755]; RING1 (BioGRID) [PMID 35831314]; RIOK1 (BioGRID) [PMID 29507755]; RIOX1 (BioGRID) [PMID 29507755]; RIPK4 (BioGRID) [PMID 29507755]; RLF (BioGRID) [PMID 29507755]; RMDN3 (BioGRID) [PMID 29507755]; RMND5A (BioGRID) [PMID 29507755]; RMRP (BioGRID) [PMID 29507755]; RN7SL3 (BioGRID) [PMID 29507755]; RNASEL (BioGRID) [PMID 29507755]; RNF10 (BioGRID) [PMID 29507755]; RNF111 (BioGRID) [PMID 29507755]; RNF150 (BioGRID) [PMID 29507755]; RNF2 (BioGRID) [PMID 35831314]; RNF20 (BioGRID) [PMID 29395067, 29507755]; RNF213 (BioGRID) [PMID 29507755]; RNF216 (BioGRID) [PMID 29507755]; RNF4 (BioGRID) [PMID 29180619]; RNF40 (BioGRID) [PMID 29395067, 29507755, 35271311]; RNR1 (BioGRID) [PMID 29507755]; RNU11 (BioGRID) [PMID 29507755]; RNU12 (BioGRID) [PMID 29507755]; RNU6ATAC (BioGRID) [PMID 29507755].
VIRMA interacts with RO60 (BioGRID) [PMID 29507755]; ROBO1 (BioGRID) [PMID 29507755]; ROCK1 (BioGRID) [PMID 29507755]; ROCK2 (BioGRID) [PMID 29507755]; ROR1 (BioGRID) [PMID 29507755]; RPA1 (BioGRID) [PMID 29507755]; RPL10 (BioGRID) [PMID 29507755]; RPL12 (BioGRID) [PMID 29507755]; RPL19 (BioGRID) [PMID 29507755]; RPL22 (BioGRID) [PMID 29507755]; RPL23 (BioGRID) [PMID 29507755]; RPL24 (BioGRID) [PMID 29507755]; RPL31 (BioGRID) [PMID 29507755]; RPL38 (BioGRID) [PMID 29507755]; RPL9 (BioGRID) [PMID 29507755]; RPL9P7 (BioGRID) [PMID 29507755]; RPL9P8 (BioGRID) [PMID 29507755]; RPLP0 (BioGRID) [PMID 29507755]; RPLP1 (BioGRID) [PMID 29507755]; RPLP2 (BioGRID) [PMID 29507755]; RPN1 (BioGRID) [PMID 29507755]; RPN2 (BioGRID) [PMID 29507755]; RPRD2 (BioGRID) [PMID 29507755]; RPS10 (BioGRID) [PMID 29507755]; RPS14 (BioGRID) [PMID 29507755].
VIRMA interacts with RPS15A (BioGRID) [PMID 29507755]; RPS16 (BioGRID) [PMID 29507755]; RPS17 (BioGRID) [PMID 29507755]; RPS18 (BioGRID) [PMID 29507755]; RPS19 (BioGRID) [PMID 29507755]; RPS2 (BioGRID) [PMID 29507755]; RPS27A (BioGRID) [PMID 29507755]; RPS27L (BioGRID) [PMID 29507755]; RPS28 (BioGRID) [PMID 29507755]; RPS3 (BioGRID) [PMID 29507755]; RPS4X (BioGRID) [PMID 29507755]; RPS6 (BioGRID) [PMID 29507755]; RPS6KA2 (BioGRID) [PMID 29507755]; RPS6KA5 (BioGRID) [PMID 29507755]; RPS7 (BioGRID) [PMID 29507755]; RPS8 (BioGRID) [PMID 29507755]; RPS9 (BioGRID) [PMID 29507755]; RPSA (BioGRID) [PMID 29507755]; RPTOR (BioGRID) [PMID 29507755]; RRAS (BioGRID) [PMID 29507755]; RRBP1 (BioGRID) [PMID 29507755]; RREB1 (BioGRID) [PMID 29507755]; RRP12 (BioGRID) [PMID 29507755]; RRP1B (BioGRID) [PMID 29507755]; RSBN1 (BioGRID) [PMID 29507755].
VIRMA interacts with RSBN1L (BioGRID) [PMID 29507755]; RSC1A1 (BioGRID) [PMID 29507755]; RSF1 (BioGRID) [PMID 29507755, 35831314]; RTL6 (BioGRID) [PMID 29507755]; RTN4 (BioGRID) [PMID 29507755]; RTTN (BioGRID) [PMID 29507755]; RUFY1 (BioGRID) [PMID 29507755]; RUNX1 (BioGRID) [PMID 29507755]; RUNX1T1 (BioGRID) [PMID 29507755]; RUVBL1 (BioGRID) [PMID 29507755]; RUVBL2 (BioGRID) [PMID 29507755]; S100A10 (BioGRID) [PMID 29507755]; S100A8 (BioGRID) [PMID 29507755]; S100A9 (BioGRID) [PMID 29507755]; SACM1L (BioGRID) [PMID 29507755]; SACS (BioGRID) [PMID 29507755]; SALL1 (BioGRID) [PMID 29507755]; SAMD4B (BioGRID) [PMID 29507755]; SAMHD1 (BioGRID) [PMID 29507755]; SAP130 (BioGRID) [PMID 29507755]; SAP18 (BioGRID) [PMID 33961781]; SAR1A (BioGRID) [PMID 29507755]; SAR1B (BioGRID) [PMID 29507755]; SART3 (BioGRID) [PMID 29507755]; SASH1 (BioGRID) [PMID 29507755].
VIRMA interacts with SATB1 (BioGRID) [PMID 29507755]; SATB2 (BioGRID) [PMID 29507755]; SBF2 (BioGRID) [PMID 29507755]; SBNO1 (BioGRID) [PMID 29507755]; SCAF11 (BioGRID) [PMID 29507755]; SCAMP2 (BioGRID) [PMID 29507755]; SCAMP3 (BioGRID) [PMID 29507755]; SCAND2P (BioGRID) [PMID 29507755]; SCAPER (BioGRID) [PMID 29507755]; SCARB1 (BioGRID) [PMID 29507755]; SCARNA12 (BioGRID) [PMID 29507755]; SCARNA17 (BioGRID) [PMID 29507755]; SCARNA2 (BioGRID) [PMID 29507755]; SCARNA5 (BioGRID) [PMID 29507755]; SCARNA7 (BioGRID) [PMID 29507755]; SCARNA9 (BioGRID) [PMID 29507755]; SCFD1 (BioGRID) [PMID 29507755]; SCFD2 (BioGRID) [PMID 29507755]; SCGB1B2P (BioGRID) [PMID 29507755]; SCRIB (BioGRID) [PMID 29507755]; SCYL2 (BioGRID) [PMID 29507755]; SDAD1 (BioGRID) [PMID 29507755]; SDC2 (BioGRID) [PMID 29507755]; SDHA (BioGRID) [PMID 29507755]; SDHB (BioGRID) [PMID 29507755].
VIRMA interacts with SDK1 (BioGRID) [PMID 29507755]; SEC14L1 (BioGRID) [PMID 29507755]; SEC16A (BioGRID) [PMID 29507755]; SEC22B (BioGRID) [PMID 29507755]; SEC23A (BioGRID) [PMID 29507755]; SEC23B (BioGRID) [PMID 29507755]; SEC24A (BioGRID) [PMID 29507755]; SEC24B (BioGRID) [PMID 29507755]; SEC24D (BioGRID) [PMID 29507755]; SEC31A (BioGRID) [PMID 29507755]; SEC63 (BioGRID) [PMID 29507755]; SECISBP2L (BioGRID) [PMID 29507755]; SEL1L (BioGRID) [PMID 29507755]; SEL1L3 (BioGRID) [PMID 29507755]; SEMA3C (BioGRID) [PMID 29507755]; SEPTIN11 (BioGRID) [PMID 29507755]; SEPTIN2 (BioGRID) [PMID 29507755]; SEPTIN6 (BioGRID) [PMID 29507755]; SEPTIN7 (BioGRID) [PMID 29507755]; SEPTIN9 (BioGRID) [PMID 29507755]; SERBP1 (BioGRID) [PMID 28695742, 29507755]; SERINC5 (BioGRID) [PMID 29507755]; SET (BioGRID) [PMID 29507755]; SETBP1 (BioGRID) [PMID 29507755]; SETD1A (BioGRID) [PMID 29507755].
VIRMA interacts with SETD1B (BioGRID) [PMID 29507755]; SETD2 (BioGRID) [PMID 29507755]; SETX (BioGRID) [PMID 29507755]; SF3A1 (BioGRID) [PMID 29507755]; SF3A3 (BioGRID) [PMID 29507755]; SF3B1 (BioGRID) [PMID 29507755]; SF3B2 (BioGRID) [PMID 29507755]; SF3B3 (BioGRID) [PMID 29507755]; SF3B4 (BioGRID) [PMID 29507755]; SF3B6 (BioGRID) [PMID 29507755]; SFMBT2 (BioGRID) [PMID 29507755]; SFN (IntAct/BioGRID) [PMID 36931259]; SFPQ (BioGRID) [PMID 29507755]; SFT2D2 (BioGRID) [PMID 29507755]; SFXN1 (BioGRID) [PMID 29507755]; SFXN3 (BioGRID) [PMID 29507755]; SGMS1-AS1 (BioGRID) [PMID 29507755]; SGMS2 (BioGRID) [PMID 29507755]; SH2D4A (BioGRID) [PMID 29507755]; SH3BP4 (BioGRID) [PMID 29507755]; SH3D19 (BioGRID) [PMID 29507755]; SH3GL1P1 (BioGRID) [PMID 29507755]; SH3GL1P2 (BioGRID) [PMID 29507755]; SH3KBP1 (BioGRID) [PMID 29507755]; SH3PXD2A (BioGRID) [PMID 29507755].
VIRMA interacts with SH3PXD2B (BioGRID) [PMID 29507755]; SH3RF1 (BioGRID) [PMID 29507755]; SHANK3 (BioGRID) [PMID 29507755]; SHCBP1 (BioGRID) [PMID 35831314]; SHISAL1 (BioGRID) [PMID 29507755]; SHMT2 (BioGRID) [PMID 29507755]; SHPRH (BioGRID) [PMID 29507755]; SHROOM2 (BioGRID) [PMID 29507755]; SHROOM3 (BioGRID) [PMID 29507755]; SIGMAR1 (BioGRID) [PMID 29507755]; SIK1 (BioGRID) [PMID 29507755]; SIK2 (BioGRID) [PMID 29507755]; SIK3 (BioGRID) [PMID 29507755]; SIMC1 (BioGRID) [PMID 29507755]; SIN3A (BioGRID) [PMID 29507755]; SIPA1L1 (BioGRID) [PMID 29507755]; SIPA1L2 (BioGRID) [PMID 29507755]; SIPA1L3 (BioGRID) [PMID 29507755]; SIRT7 (BioGRID) [PMID 22586326]; SKI (BioGRID) [PMID 29507755]; SKIC2 (BioGRID) [PMID 29507755]; SKIC3 (BioGRID) [PMID 29507755]; SKIC8 (BioGRID) [PMID 29507755]; SKP1 (BioGRID) [PMID 29507755]; SLAIN2 (BioGRID) [PMID 29507755].
VIRMA interacts with SLC12A2 (BioGRID) [PMID 29507755]; SLC12A7 (BioGRID) [PMID 29507755]; SLC16A1 (BioGRID) [PMID 29507755]; SLC16A13 (BioGRID) [PMID 29507755]; SLC16A3 (BioGRID) [PMID 29507755]; SLC1A5 (BioGRID) [PMID 29507755]; SLC23A2 (BioGRID) [PMID 29507755]; SLC24A1 (BioGRID) [PMID 29507755]; SLC25A1 (BioGRID) [PMID 29507755]; SLC25A11 (BioGRID) [PMID 29507755]; SLC25A13 (BioGRID) [PMID 29507755]; SLC25A22 (BioGRID) [PMID 29507755]; SLC25A24 (BioGRID) [PMID 29507755]; SLC25A3 (BioGRID) [PMID 29507755]; SLC25A4 (BioGRID) [PMID 29507755]; SLC25A5 (BioGRID) [PMID 29507755]; SLC25A6 (BioGRID) [PMID 29507755]; SLC26A1 (BioGRID) [PMID 29507755]; SLC27A4 (BioGRID) [PMID 29507755]; SLC2A13 (BioGRID) [PMID 29507755]; SLC38A2 (BioGRID) [PMID 29507755]; SLC3A2 (BioGRID) [PMID 29507755]; SLC44A1 (BioGRID) [PMID 29507755]; SLC45A4 (BioGRID) [PMID 29507755]; SLC4A7 (BioGRID) [PMID 29507755].
VIRMA interacts with SLC5A3 (BioGRID) [PMID 29507755]; SLC7A1 (BioGRID) [PMID 29507755]; SLC7A5 (BioGRID) [PMID 29507755]; SLC7A5P2 (BioGRID) [PMID 29507755]; SLFN12 (BioGRID) [PMID 29507755]; SLITRK5 (BioGRID) [PMID 29507755]; SLK (BioGRID) [PMID 29507755]; SLX4 (BioGRID) [PMID 29507755]; SMARCA1 (BioGRID) [PMID 29507755]; SMARCA2 (BioGRID) [PMID 29507755]; SMARCA4 (BioGRID) [PMID 29507755]; SMARCA5 (BioGRID) [PMID 29507755, 35831314]; SMARCAL1 (BioGRID) [PMID 29507755]; SMARCC1 (BioGRID) [PMID 29507755]; SMARCC2 (BioGRID) [PMID 29507755]; SMARCD1 (BioGRID) [PMID 29507755]; SMC1A (BioGRID) [PMID 29507755]; SMC2 (BioGRID) [PMID 29507755]; SMC3 (BioGRID) [PMID 29507755]; SMC4 (BioGRID) [PMID 29507755]; SMCHD1 (BioGRID) [PMID 29507755]; SMCR8 (BioGRID) [PMID 29507755]; SMG1 (BioGRID) [PMID 29507755]; SMG1P1 (BioGRID) [PMID 29507755]; SMG1P2 (BioGRID) [PMID 29507755].
VIRMA interacts with SMG1P3 (BioGRID) [PMID 29507755]; SMG1P6 (BioGRID) [PMID 29507755]; SMIM10L2A (BioGRID) [PMID 29507755]; SMIM10L2B (BioGRID) [PMID 29507755]; SMURF1 (BioGRID) [PMID 34662580]; SMURF2 (BioGRID) [PMID 29507755]; SNAI3 (BioGRID) [PMID 29507755]; SNAI3-AS1 (BioGRID) [PMID 29507755]; SNCA (IntAct/BioGRID) [PMID 26496610]; SND1 (BioGRID) [PMID 29507755]; SNORA18 (BioGRID) [PMID 29507755]; SNORA40 (BioGRID) [PMID 29507755]; SNORA8 (BioGRID) [PMID 29507755]; SNORD116-21 (BioGRID) [PMID 29507755]; SNPH (BioGRID) [PMID 29507755]; SNRK (BioGRID) [PMID 29507755]; SNRNP200 (BioGRID) [PMID 22939629, 29507755]; SNRNP40 (BioGRID) [PMID 29507755]; SNRNP70 (BioGRID) [PMID 29507755]; SNRPA (BioGRID) [PMID 35271311]; SNRPB (BioGRID) [PMID 29507755]; SNRPD1 (BioGRID) [PMID 29507755]; SNRPD3 (BioGRID) [PMID 29507755]; SNRPE (BioGRID) [PMID 29507755]; SNTB1 (BioGRID) [PMID 29507755].
VIRMA interacts with SNX19 (BioGRID) [PMID 29507755]; SNX25 (BioGRID) [PMID 29507755]; SNX29 (BioGRID) [PMID 29507755]; SNX30 (BioGRID) [PMID 29507755]; SNX33 (BioGRID) [PMID 29507755]; SOBP (BioGRID) [PMID 29507755]; SON (BioGRID) [PMID 29507755]; SORBS1 (BioGRID) [PMID 29507755]; SORBS2 (BioGRID) [PMID 29507755]; SORT1 (BioGRID) [PMID 29507755]; SOX9 (BioGRID) [PMID 29507755]; SP110 (BioGRID) [PMID 29507755]; SP4 (BioGRID) [PMID 29507755]; SPAG5 (BioGRID) [PMID 29507755]; SPAG9 (BioGRID) [PMID 29507755]; SPART (BioGRID) [PMID 29507755]; SPATA13 (BioGRID) [PMID 29507755]; SPATA2 (BioGRID) [PMID 29507755]; SPATS2L (BioGRID) [PMID 29507755]; SPECC1 (BioGRID) [PMID 29507755]; SPECC1L (BioGRID) [PMID 29507755]; SPEN (BioGRID) [PMID 29507755]; SPG11 (BioGRID) [PMID 29507755]; SPICE1 (BioGRID) [PMID 29507755]; SPIN1 (BioGRID) [PMID 29507755].
VIRMA interacts with SPON2 (BioGRID) [PMID 29507755]; SPPL2A (BioGRID) [PMID 29507755]; SPRY1 (BioGRID) [PMID 29507755]; SPTAN1 (BioGRID) [PMID 29507755]; SPTB (BioGRID) [PMID 29507755]; SPTBN1 (BioGRID) [PMID 29507755]; SPTBN2 (BioGRID) [PMID 29507755]; SPTLC1 (BioGRID) [PMID 29507755]; SPTLC2 (BioGRID) [PMID 29507755]; SQSTM1 (BioGRID) [PMID 29507755]; SRCAP (BioGRID) [PMID 29507755]; SREBF2 (BioGRID) [PMID 29507755]; SRFBP1 (BioGRID) [PMID 29507755]; SRGAP1 (BioGRID) [PMID 29507755]; SRGAP2 (BioGRID) [PMID 29507755]; SRGAP3 (BioGRID) [PMID 29507755]; SRP54 (BioGRID) [PMID 29507755]; SRP68 (BioGRID) [PMID 29507755]; SRP72 (BioGRID) [PMID 29507755]; SRPK2 (BioGRID) [PMID 29507755]; SRPRA (BioGRID) [PMID 29507755]; SRPRB (BioGRID) [PMID 29507755]; SRRM1 (BioGRID) [PMID 29507755]; SRRM2 (BioGRID) [PMID 29507755]; SRRT (BioGRID) [PMID 35831314].